# Glycerophospholipid metabolism

Organism: Caenorhabditis elegans
Source: WormEnrichr library KEGG 2019
Set type: genes taking part in a curated pathway

Genes (56):
- ace-1 (Acetylcholinesterase 1)
- ace-2 (Carboxylic ester hydrolase)
- ace-4 (Carboxylic ester hydrolase)
- acl-1 (Putative 1-acyl-sn-glycerol-3-phosphate acyltransferase acl-1)
- acl-11 (Phospholipid/glycerol acyltransferase domain-containing protein)
- acl-14 (Phospholipid/glycerol acyltransferase domain-containing protein)
- acl-2 (1-acylglycerol-3-phosphate O-acyltransferase;Putative 1-acyl-sn-glycerol-3-phosphate acyltransferase acl-2)
- acl-3 (Tafazzin family protein)
- acl-4 (Phospholipid/glycerol acyltransferase domain-containing protein)
- acl-5 (Phospholipid/glycerol acyltransferase domain-containing protein)
- acl-6 (Phospholipid/glycerol acyltransferase domain-containing protein;putative glycerol-3-phosphate acyltransferase, mitochondrial)
- acl-7 (Phospholipid/glycerol acyltransferase domain-containing protein)
- acl-8 (Phospholipid/glycerol acyltransferase domain-containing protein)
- acl-9 (Phospholipid/glycerol acyltransferase domain-containing protein)
- ath-1 (palmitoyl-protein hydrolase)
- C03H5.4 (Phospholipase A2)
- C07E3.9 (Phospholipase A2)
- cdgs-1 (Phosphatidate cytidylyltransferase)
- cha-1 (Choline O-acetyltransferase)
- cka-2 (Choline kinase A2)
- ckb-1 (Choline kinase B1)
- ckb-2 (Choline kinase B2)
- ckb-3 (Putative choline kinase B3)
- ckc-1 (ethanolamine kinase)
- crls-1 (Cardiolipin synthase (CMP-forming))
- dgk-1 (Diacylglycerol kinase)
- dgk-2 (DAGKc domain-containing protein;Diacylglycerol kinase)
- dgk-3 (putative diacylglycerol kinase 3)
- dgk-4 (Diacylglycerol kinase)
- dgk-5 (Diacylglycerol kinase;Putative diacylglycerol kinase K06A1.6)
- eppl-1 (Ethanolamine-phosphate phospho-lyase homolog 1)
- ept-1 (EthanolaminePhosphoTransferase 1 homolog)
- F09G2.8 (putative phospholipase D F09G2.8)
- gpcp-2 (Putative glycerophosphocholine phosphodiesterase GPCPD1 homolog 2)
- gpdh-1 (Glycerol-3-phosphate dehydrogenase)
- gpdh-2 (Glycerol-3-phosphate dehydrogenase;putative glycerol-3-phosphate dehydrogenase 2)
- gpdh-3 (putative glycerol-3-phosphate dehydrogenase, mitochondrial)
- ipla-2 (Intracellular phospholipase A2)
- ipla-3 (Phospholipase A(2);phospholipase A2)
- lpin-1 (LNS2/PITP domain-containing protein)
- mboa-3 (MBOAT family protein)
- mboa-4 (Membrane Bound O-Acyl transferase, MBOAT)
- mboa-6 (Lysophospholipid acyltransferase 5)
- mboa-7 (Membrane-bound acylglycerophosphatidylinositol O-acyltransferase mboa-7)
- nte-1 (Patatin-like phospholipase domain-containing protein ZK370.4)
- pcyt-1 (Putative choline-phosphate cytidylyltransferase;choline-phosphate cytidylyltransferase)
- pcyt-2.1 (IstB_IS21 domain-containing protein;ethanolamine-phosphate cytidylyltransferase;uncharacterized protein)
- pcyt-2.2 (ethanolamine-phosphate cytidylyltransferase)
- pgs-1 (CDP-diacylglycerol--glycerol-3-phosphate 3-phosphatidyltransferase)
- pisy-1 (CDP-diacylglycerol--inositol 3-phosphatidyltransferase)
- plag-15 (PhosphoLipase A2 Group)
- pld-1 (Phospholipase)
- plpp-1.1 (Phosphatidic acid phosphatase type 2/haloperoxidase domain-containing protein)
- psd-1 (Phosphatidylserine decarboxylase beta chain)
- pssy-1 (Phosphatidylserine synthase)
- T05C3.6 (Carb-bd_dom_fam9 domain-containing protein;PLD phosphodiesterase domain-containing protein)
